Gene set: HuCCT1
Species: Homo sapiens
Database: Enrichr library DepMap CRISPR GeneDependency CellLines 2023
Set type: genes whose CRISPR knockout reduces the fitness of a cancer cell line
Resource: https://depmap.org/

Genes (308):
COASY, TPRKB, KIF14, SETD1B, LGALS9B, EMC2, RAB6A, CCNC, TMEM82, PIK3R4, INHBE, CHTF18, ATP23, TOX4, CCDC144A, PEX6, NGFR, HSD17B4, MYBL2, CNOT11, NCOA4, WAC, GPAT2, OR51I2, LRRC37A2,
UFM1, NFKBIE, BTAF1, LEMD2, NSMCE4A, TEDC2, SRRD, SHLD2, TIPARP, OR7G2, DAZAP1, TIPRL, ACSL3, MBNL1, HERC4, WDR73, VPS16, RAB10, MED24, LCE1B, VPS54, SOX9, IDH3A, UFC1, CRYGD,
HSD3B1, ZC3H13, CBLL1, C19orf25, CNOT4, PEX5, LRRC37B, CPAMD8, PDK2, ADAM11, MMGT1, LCE3A, PXN, CSDE1, PRKCI, SREBF1, VPS52, UBA5, HAPSTR1, DDN, ALX3, HAPLN2, PRRC2A, LAGE3, CNOT2,
GNPNAT1, NCKAP1, TJP1, CNN2, GAGE12H, CIAO2A, EARS2, CADM4, GET1, TUBE1, MXRA7, TKT, H2AC25, KRT33A, NASP, PARD6B, TACC3, PLEKHM1, PDCL, NAA35, PRAMEF18, TLN1, E2F1, OLFML3, UBE2S,
PKN2, SLC3A2, SLC25A20, ZNF273, ILK, NFE2L3, CTDNEP1, CCP110, TSC2, SLX9, OR1E2, EMC1, SCYL1, HSF1, TWF1, ASH2L, CHTF8, KRTAP10-9, RTRAF, BRAT1, PFDN4, GTF3C6, MIOS, KATNB1, RFK,
CYB5R4, PEX14, TRMT6, H3-4, PC, EXOC8, JUNB, MKI67, PSMG1, ZC3H3, RTTN, ADSS2, SIGLEC11, PTPN1, NACA2, RABIF, TEDC1, PFAS, UMPS, PICALM, IPPK, KRTAP5-3, BRD2, POTEH, MPRIP,
SEPHS2, CEPT1, TUBB4B, EPC1, EMC4, VAC14, TUBD1, RELA, OXSM, VPS4A, MBTPS2, MARCHF5, CLK2, MYL6, PEF1, ZFP36L1, DDA1, TM2D1, OR6C6, CDK8, POC1A, CHTOP, FADD, EGFR, EFR3A,
ATP7A, KNTC1, DNAJB6, FOSL1, SSBP3, CDK6, USB1, CYB5B, PEX1, DICER1, CRB3, YAP1, ADAT3, RMI2, ACOX1, PEX13, VPS4B, GOLGA8R, KLF5, CACNB3, THRAP3, CTNNA1, TNPO1, USP18, KRAS,
UBE2H, KRT31, NUTM2A, FUBP1, SLC25A38, ZNF593, NSMCE1, TSEN34, TOR2A, ARPC2, SLC39A10, TMSB10, DLG5, MAEA, PEX19, PPP6C, SMPD4, CHMP1A, CAMLG, MLX, UBR5, ARHGAP29, CTAGE9, FLII, TEN1,
HSPA4, TEAD1, CNTNAP3, GCSH, MT2A, SLC7A1, NUP58, DSCC1, PDCL3, TBC1D28, UFL1, METTL15, SPATA31A7, NUP35, MARK2, TAX1BP3, PIGH, DPY19L2, ARHGEF7, KRABD5, PEX10, CEP131, C1D, ARID1A, VPS36,
PMM2, TRAF2, OR4C46, RBM10, PHACTR4, DDX19A, FBXO7, FAF2, DRAP1, CNOT9, DMRTA2, DPY30, ABHD17A, LCMT1, ADAT2, CXXC1, SPRING1, OST4, SPTSSA, PARD3, F11R, CERS2, OR8A1, KRTAP5-1, RPIA,
WAPL, LSM12, JUN, EDC4, ZNF236, VPS53, AMBRA1, WDTC1, IMPDH2, SURF4, CAD, AFDN, AQP7, SPINT1, CASC3, VTI1B, TP53BP2, RPE65, VCL, PGBDF, PTK2, CTNND1, LIN54, ATOX1, EIF5AL1,
POM121, BAG6, KRT6A, WDR48, DNLZ, IGLON5, PITRM1, SLC7A5
